Relations of Homo sapiens CLDND2 in MSigDB transcription factor motif sets, through Pathway Commons

CLDND2 has its expression controlled by GATA4.